Organism: Bos taurus
Source: Gene Ontology annotations
Aspect: cellular component
Evidence codes: IEA electronic annotation

Genes annotated directly (2):
- RFC4 (replication factor C subunit 4): part of, IEA
- RAD17: part of, IEA

GO term: Rad17 RFC-like complex
A pentameric protein complex related to replication factor C, which loads a trimeric complex of checkpoint proteins (known as the checkpoint clamp or 9-1-1 complex) onto DNA at damage sites; functions in DNA damage cell cycle checkpoints. In Schizosaccharomyces pombe the subunits are known as Rad17, Rfc2, Rfc3, Rfc4, and Rfc5, while in Saccharomyces cerevisiae the subunits are known as Rad24p, Rfc2p, Rfc3p, Rfc4p, and Rfc5p.
Identifier: GO:0031389
Synonyms: Rad17-RFC; Rad17-RLC; Rad24p RFC-like complex; RFC (Rad17)
Parent terms: is a protein-containing complex; part of chromosome
